GO term: xylosyltransferase activity
Species: Aspergillus nidulans FGSC A4
Database: Gene Ontology annotations
Description: Catalysis of the transfer of a xylosyl group to an acceptor molecule, typically another carbohydrate or a lipid.
Identifier: GO:0042285
Parent terms: is a pentosyltransferase activity
Aspect: molecular function
Evidence codes: IDA direct assay

Genes annotated directly (1):
- bxlB (protein bxlB): enables, IDA PMID:21215963
